# disease

Organism: Homo sapiens
Source: DISEASES (Jensen lab), knowledge channel; confidence from 1 to 5

A disease is a disposition (i) to undergo pathological processes that (ii) exists in an organism because of one or more disorders in that organism.

Genes annotated directly (35):
- ACTA2 (actin alpha 2, smooth muscle): confidence 4, AmyCo; UniProtKB-KW | confidence 5, MedlinePlus
- ACTB (actin beta): confidence 2, AmyCo | confidence 4, AmyCo; UniProtKB-KW | confidence 5, MedlinePlus
- ACTG1 (actin gamma 1): confidence 2, AmyCo | confidence 4, AmyCo; UniProtKB-KW | confidence 5, MedlinePlus
- AGRN (agrin): confidence 4, AmyCo; UniProtKB-KW | confidence 5, MedlinePlus
- APOA1 (apolipoprotein A1): confidence 4, AmyCo; UniProtKB-KW | confidence 5, MedlinePlus
- APOE (apolipoprotein E): confidence 3, AmyCo | confidence 4, AmyCo; UniProtKB-KW | confidence 5, MedlinePlus
- APP (amyloid beta precursor protein): confidence 3, AmyCo | confidence 4, AmyCo; UniProtKB-KW | confidence 5, MedlinePlus
- C1QA (complement C1q A chain): confidence 3, AmyCo | confidence 4, AmyCo
- C1QB (complement C1q B chain): confidence 3, AmyCo | confidence 4, AmyCo
- C1QC (complement C1q C chain): confidence 3, AmyCo | confidence 4, AmyCo
- C3 (complement C3): confidence 4, AmyCo; UniProtKB-KW | confidence 5, MedlinePlus
- C9 (complement C9): confidence 4, AmyCo; UniProtKB-KW | confidence 5, MedlinePlus
- CST3 (cystatin C): confidence 3, AmyCo | confidence 4, AmyCo; UniProtKB-KW | confidence 5, MedlinePlus
- CTSD (cathepsin D): confidence 4, AmyCo; UniProtKB-KW | confidence 5, MedlinePlus
- DIABLO (diablo IAP-binding mitochondrial protein): confidence 4, UniProtKB-KW | confidence 5, MedlinePlus
- DYSF (dysferlin): confidence 3, AmyCo | confidence 5, MedlinePlus | confidence 4, UniProtKB-KW
- FGA (fibrinogen alpha chain): confidence 4, AmyCo; UniProtKB-KW | confidence 5, MedlinePlus
- GSN (gelsolin): confidence 4, AmyCo; UniProtKB-KW | confidence 5, MedlinePlus
- HBB (hemoglobin subunit beta): confidence 4, AmyCo; UniProtKB-KW | confidence 5, MedlinePlus
- HTT (huntingtin): confidence 4, AmyCo; UniProtKB-KW | confidence 5, MedlinePlus
- INS (insulin): confidence 4, AmyCo; UniProtKB-KW | confidence 5, MedlinePlus
- ITM2B (integral membrane protein 2B): confidence 4, AmyCo; UniProtKB-KW | confidence 5, MedlinePlus
- KRT1 (keratin 1): confidence 2, AmyCo | confidence 3, AmyCo | confidence 4, AmyCo; UniProtKB-KW | confidence 5, MedlinePlus
- KRT14 (keratin 14): confidence 2, AmyCo | confidence 3, AmyCo | confidence 4, AmyCo; UniProtKB-KW | confidence 5, MedlinePlus
- KRT5 (keratin 5): confidence 2, AmyCo | confidence 3, AmyCo | confidence 4, AmyCo; UniProtKB-KW | confidence 5, MedlinePlus
- LGALS7 (galectin 7): confidence 2, AmyCo | confidence 4, AmyCo
- MAPT (microtubule associated protein tau): confidence 4, AmyCo; UniProtKB-KW | confidence 5, MedlinePlus
- NPPA (natriuretic peptide A): confidence 4, AmyCo; UniProtKB-KW | confidence 5, MedlinePlus
- PRNP (prion protein (Kanno blood group)): confidence 4, AmyCo; UniProtKB-KW | confidence 5, MedlinePlus
- SAA1 (serum amyloid A1): confidence 3, AmyCo | confidence 4, AmyCo; UniProtKB-KW | confidence 5, MedlinePlus
- SAA2 (serum amyloid A2): confidence 3, AmyCo | confidence 4, AmyCo; UniProtKB-KW
- SNCA (synuclein alpha): confidence 4, AmyCo; UniProtKB-KW | confidence 5, MedlinePlus
- SOD1 (superoxide dismutase 1): confidence 4, AmyCo; UniProtKB-KW | confidence 5, MedlinePlus
- TGFBI (transforming growth factor beta induced): confidence 4, AmyCo; UniProtKB-KW | confidence 5, MedlinePlus
- TTR (transthyretin): confidence 3, AmyCo | confidence 4, AmyCo; UniProtKB-KW | confidence 5, MedlinePlus

Genes annotated directly: confidence 4, UniProtKB-KW (1201):
GPR156, ING4, ACSL4, VARS1, FAM3C, PCDH12, MPZL2, CELA2A, GSK3B, EIF2AK3, ING1, TCL1B, MANF, PHB1, FGGY, SUZ12, DDHD2, SRPX2, SLC1A2, CAMLG, PRDM13, LIM2, BCL3, MECR, MCF2,
PIGF, KY, TRIM27, RBM15, CORIN, PDE1C, ECT2, NKX3-1, HSPD1, PTTG1, EEFSEC, TCP1, THOC1, TRRAP, KCTD11, AGK, RFT1, SNRPE, MYLK2, SPTBN4, SLC38A3, NKX2-1, DHRSX, MAFA, ZNF320,
MYOC, PUM1, APOBR, COL13A1, AGAP2, LIMS2, MGME1, CRYGC, DIAPH2, STYK1, CTSF, VCAN, TFG, SCN3A, IER3IP1, USP4, DBN1, VWA3B, NUDT2, THG1L, PATZ1, CUL3, WDR36, MATR3-2, COL18A1,
VAC14, THAP11, ALG1, NEMF, PRCC, DPP6, CCDC134, HPDL, REEP6, PIGP, RRAGC, DNAJC13, ARHGEF5, RSAD2, SERPINB7, SORD, PAX7, FGF12, USP48, TFPT, XAF1, CRYBA1, OTUD6B, SRC, PITRM1,
NARS1, ALG14, TMEM63A, WASF1, KCNJ6, FAR1, CEP135, LAMB1, CRYBA2, SGCE, EVI2A, KIF20A, BUB1, EXPH5, PDCD4, AFDN, BMP15, GFER, EPS15, CBL, BFSP2, GDF9, AFG2B, SMG8, NECAP1,
DAB2, SEMA6B, GAB1, ODAD3, SPATA22, GYG1, RTN2, GUF1, FAT2, ARFGEF1, KCND2, TMX2, TUFT1, SPECC1, CERS1, DCLRE1B, DNAAF11, PI4KB, VPS37A, MOS, RPIA, ENTPD1, WDR45B, ZNF335, LAGE3,
MAPK8IP1, HNRNPU, FBXO7, SLC6A6, CRADD, SV2A, LRP12, VMA12, ETS2, MYO1F, LPIN2, HIF3A, LNPK, NRROS, SLC30A8, LMNB2, NCKIPSD, DNAJC6, GIGYF2, SLC32A1, GNAT1, PTPRC, FOXO3, NCAPD3, LGR6,
AARS2, MPDU1, TRPC3, GAS7, SASH1, ERF, POU2AF1, RASSF5, IKBKB, C3orf52, TNRC6A, PRKDC, CAPRIN1, PSKH1, CCAR2, FBXO28, TSPOAP1, FHOD3, SLC4A4, UFSP2, TMEM63C, NEURL1, OXR1, HRG, CACNA2D2,
TRPV3, SAMD12, RSPO1, ATP6V0A1, CMC4, EPS8L2, SLC35B2, NCAPD2, VIM, LTBP3, SLC6A14, PCSK1, ACBD5, AGTPBP1, PI4K2A, UBA5, ZFYVE27, GNRHR, GBF1, SAMD11, SNX3, ZMYND11, ATOH1, ALG8, SIRT2,
COG3, PPCS, NT5C2, FDXR, GLUL, CTDP1, RRM1, ODAD1, NHLRC2, CD3D, KATNB1, TOP1, FGF3, RPL35, GPI, EFEMP1, OSGEP, CEP78, DDIT3, NHLH2, MTHFS, HYAL1, CTU2, TPP1, TCF12,
DMXL2, KCNT2, TUBG1, NAXE, GRAP, BPGM, TRAPPC6B, PTRHD1, SETD2, CCDC88C, CAPN10, KRT25, RAB32, NUP188, TAL1, ACTL6B, SLC51A, CLCN6, MDH2, SLC35A3, NAPB, ANXA11, HEATR3, GABRB2, ATP5MC3,
GATA6, PHF6, ST3GAL5, NEK1, IMPG1, MYB, ATG7, UCP3, CNPY3, GET4, DPM3, USP25, FOXE1, TOP3A, SLC6A1, KCTD6, TNFRSF17, PAX5, WDFY3, VPS33A, NOTCH2NLA, ARHGEF12, TAL2, GIPC1, USP7,
RRAS2, CIROZ, RDH11, SH3GL1, H0YJ60_HUMAN, FRAT1, KCNA2, CEACAM6, BCAR1, PMPCA, GOSR2, KIDINS220, DNAJC27, SNAP25, PHC1, RNF2, ASPSCR1, DEGS1, EIF2AK2, CD59, CYBC1, DNMBP, DTYMK, DPH1, RETN,
NCOA4, CYFIP2, VWA8, SSX1, CACNA1D, SLC18A2, EPRS1, BFSP1, LSS, MLH3, UMOD, FER, CREB3L2, LOC102724652, ST3GAL3, SELENOI, FCSK, PHKG2, VPS53, TLR4, ST14, CEP85L, PDXK, NYX, XPNPEP3,
GMPS, SYCP2L, NR0B2, SLC16A11, EPS8L3, TP53RK, CCT5, TBL1X, NAXD, ARHGEF18, MUC7, DCAF8, KIFBP, CTCF, SNUPN, PIK3C2A, MTRFR, ACER3, ACO2, ARSK, CAPN15, PTF1A, AIMP2, CEP250, DLL1,
CFAP45, APCDD1, ABCC1, CHI3L1, CENPF, ANKLE2, MCM2, AMBRA1, MLLT6, REL, TRIM24, DHX16, SIPA1L3, CAPN1, PCYT1A, GYS1, RBMX, GLS, TMEM165, GSK3A, PIGH, CLPS, REEP2, MAG, LCK,
ABCA7, GAS2, RNF13, HKDC1, PPP3CA, NUS1, LDHA, FNIP1, FTH1, CNNM2, KIF12, EPHA2, SVIL, PYROXD1, FARSB, AGR2, PPP5C, MED11, MAL, WWTR1, PRICKLE2, PRDM12, DNAAF19, PSMC3, NKX6-2,
MESD, WBP2, CIROP, SPTLC2, ENTPD5, DRD5, TUB, TMEM151A, CARTPT, FGF4, RHAG, MYO9A, ARHGAP26, SNF8, PPP1R3A, SORL1, CPE, HSD17B10, PIGB, C10orf90, SETD1B, VMA22, PPIP5K2, PICALM, TCHP,
AP4M1, PHLDB1, GFI1B, SNX14, CEP19, AGBL5, TFE3, DUT, DSC3, HTRA2, CPA6, DOCK4, GGPS1, CHP1, UNC5C, GPNMB, CRYBB3, CD151, LRP4, CD38, P4HTM, ACD, TANGO2, LAS1L, IL11RA,
TTBK2, TBX21, ATP2B2, CILK1, UBQLN4, SLC13A5, TRAPPC10, TLX1, BCAS3, NUP214, RHOA, CAP2, LMO2, DPM1, PPP2R3C, CNTN2, NEK2, ASB10, ELP3, MIA3, AMFR, ERLIN1, ARL2, GRIN1, ZPR1,
DIAPH3, TIA1, CSNK2A3, PKHD1L1, CEACAM5, SLC1A4, DAND5, S1PR2, DDHD1, MT-ATP8, KIF20B, BAX, VPS13C, MEF2C, ARHGEF9, SCAPER, AK1, TLCD3B, ARL6IP1, AP2M1, GYS2, SEC31A, NSF, SSX2B, SIRT4,
NDE1, TRAK1, POMP, MRPL39, MLLT11, GALNS, PRF1, NOTCH2NLC, PLAGL1, CDON, UGDH, PTPA, PERP, CAMSAP1, KCNH5, BCL11B, LHB, PAK1, SYT14, DCUN1D1, SPTSSA, PRPF4, EMC1, SPNS2, CCN4,
CDK19, BCAS4, SCN11A, RECK, RFC1, TACR3, WDR4, MSH4, RNF170, PCYT2, ZNF521, TBCE, VPS41, RAB39B, PHKA1, VAMP1, CACNA1G, FRRS1L, RHOBTB2, IBA57, UNC13D, AAGAB, PPP2R2B, THSD4, UCP1,
ANGPTL8, BRWD1, ATXN7-2, GLIS3, ADIPOQ, AFF4, EPHA10, PDGFD, ADPRS, CD96, UBTF, PRC1, COG7, ETV6, ELF4, SACK1B, GABRA3, CDK5, FGR, NCDN, ALDOA, TMTC4, C14orf39, SLC35C1, HSF4,
HMGCR, TIMM50, SSX2, ANO3, CIT, ENO3, LOXL3, B4GALNT1, EDEM3, PDZD7, TM2D3, AP1S1, TMEM230, LOXL1, FZR1, REPS1, ADAM33, TBC1D3, CAD, MBP, FBP2, TOR1AIP1, EMILIN1, HR, RTN4IP1,
PLCH1, EML1, TACSTD2, ZNF526, PRKCG, RPL18, GNRH1, DAB2IP, KCNA4, SARS1, TXNIP, DOCK7, GON7, KCTD17, ELOVL5, BTG1, RBM28, COG8, HYCC1, ATG5, MGA, PCDH19, EXOC2, XBP1, KCNMA1,
HOPX, GJA3, NPSR1, CLDN11, COASY, UNC80, HCK, NIPA1, SNAP29, RHBDF2, CELF2, RARS1, MEIOB, CTSC, JAK3, KCNN4, SCD5, UNC45B, ASCC1, HLF, CNOT1, GPS2, IREB2, ARHGAP36, AURKA,
AMMECR1, PPFIBP1, BEAN1, SLC18A3, FYN, TMPO, CHMP4B, COPB1, VEZF1, PIGN, PHKB, PHKA2, RORB, PNN, PRPF6, LZTFL1, CCDC88A, STX11, PISD, TRAPPC2L, GCLC, PAF1, PGAM2, CLXN, CFAP418,
PTGDR, EIF2S3, MLLT3, FLVCR1, CFAP276, EPO, SLC5A7, SLC12A2, GPATCH3, FICD, MAK, LEMD2, CHKA, CDH2, SLC4A2, BET1, NR3C1, PGM1, KDELR2, TCL1A, CDH3, JAG2, PREPL, NET1, NUP133,
PIM1, STUB1, MPI, PI4KA, FGF5, RPS15A, TDP2, CAVIN3, ADAM10, NDRG2, ALG9-2, B4GALT1, TMEM240, ATXN10, PTPRN, KCNC2, INPP5K, GCSH, PLEKHG2, MTPAP, DSG1, SPI1, AMHR2, ALG2, DALRD3,
DYRK1B, GAN, BORCS8, MRTFA, FOXO4, TBCE-2, CADM3, SLC45A1, MACF1, ITGA3, NEUROD2, ELL, XRCC6, TRPM3, FYRD1, ADRA2B, UBAP1, FOS, CENPE, POLR3K, TDRD7, LIN9, SETD1A, KIF3B, AP5Z1,
BCL10, CACNA1B, KCNN2, PLA2G7, MYPN, IDH3A, SYNJ1, ATIC, UFM1, FGF6, INPPL1, SLC7A6OS, TMEM175, CSNK2B, YRDC, GCGR, BANP, DEAF1, POMC, PKD1L1, TMEM163, MYC, HIC1, NUP37, IFT54,
AK2, CYP26B1, NR4A3, LPA, BRD7, EXOSC8, KCNC1, AMH, TCTA, EPB41, EXOSC2, CLCC1, MCF2L2, ADCY3, KIAA1549, KRT9, POLR1A, TMEM106B, ADAM22, ODAD2, FUT8, SLC41A1, PANK4, TYMS, C1GALT1C1,
SLC9A1, ITGA7, TAC3, PLOD2, RP1L1, ANAPC1, GRM1, MRAP2, CHD5, HSF2BP, ALG6, IPO8, ERLIN2, CRIPT, DAO, GCNT2, NCAPH, KRT85, TAF15, BCAP31, AFF1, ZFP57, DAB1, NACC1, MGAT2,
KASH5, VPS50, EXOC7, AP3D1, RRP7A, MLLT10, TGM6, GLI1, SPG21, HCN2, VWA1, TMEM222, ARSG, BLOC1S5, LEPR, MNS1, SEC24D, COG2, PLD3, MCC, KCNC3, SMAD6, MECOM, BRCC3, STX4,
MAS1, COPB2, CPSF3, NUP107, AHSG, GRIN2D, CCDC6, ODC1, SS18, AKIP1, GNAL, GNB3, SLC33A1, TLL1, PTS, SLC10A7, TOE1, CLRN2, GNAO1, YIPF5, LYN, AXIN1, STX5, USP6, VPS11,
NTRK1, ENOSF1, KDSR, SZT2, ATP6V0C, CRB2, CLDN9, ANO10, PYCR2, PYCARD, CUX2, TRIM37, EXOSC1, DENND5A, NTRK2, MAGED2, HID1, PMP2, SLC44A1, MCM8, TRMT10A, CRAT, RPL21, RUBCN, PTPRN2,
URI1, MTCP1, KCNK4, DGKE, BMI1, SPTBN2, TPR, PPP1R15B, PARS2, RNF220, FYCO1, ENPP2, RAPGEF2, GALNT2, POC1A, ALG11, AGO1, SYCE1, NSRP1, ANTXR1, MSMO1, MARS2, KCNH1, PPP1R13L, MINAR2,
ESRP1, CRYGB, SLC19A1, PTTG2, NPTX1, ALPK3, EEF2, NSD3, PIGK, TPRKB, PLS1, NTF4, DAGLA, CTNNA2, NBEA, LMX1A, RAB8A, KIF1C, P4HB, SSR4, UQCRC1, DENND1B, HIKESHI, PRDM8, ABHD16A,
AHR, PIGS, CNP, KANK2, CDHR3, LTBP2, ATP2B3, PIGQ, YEATS2, CHCHD2, PMS1, CFAP52, VAV1, MED27, VPS16, HPCA, PIM2, AGRP, POF1B, APC2, AP3B2, ORMDL3, SLC44A4, SLC16A13, SAMD9L,
SASS6, TBC1D4, COG6, RORA, DNAJC3, TUBB4A, TRAPPC14, CYP2U1, TBCD, SHMT2, TMTC3, DDOST, PRUNE1, SPAST, JUN, KLHL24, JAZF1, CWF19L1, MFHAS1, PDCD6IP, MC4R, CDC14A, CPT1C, ARV1, ZNHIT3,
WDPCP, KIF14, CLCN3, VPS4A, HOXA9, SIK1, GOT2, DPM2, ALG9, SACK1D, ZMYND8, CASP2, FGF13, NCOA1, FSTL3, SET, STAG3, SYT2, GBA2, USP53, KAT6A, PLPBP, NR4A2, MTO1, EVI2B,
CCDC28B, APLP1, KCTD7, TKFC, CD164, BNC1, MAGEL2, PBX1, BCL2, EXOC8, KIF2A, GABBR2, ARHGEF18-2, GRK1, HIP1, AP4E1, DPAGT1, AP4B1, GRID2, TBL1Y, UGP2, SOX18, SNIP1, TRIP4, BCL6,
SLC35A1, NDNF, SLC7A14, SHQ1, PCNA, MIP, HFM1, CRYGS, PTPN23, ATXN7, ATP11C, STT3A, SIRT6, IRF2BPL, DST, KCTD21, ADRB3, MARCHF6, WARS2, EXOSC9, WDR73, GSX2, IRAK3, GDAP2, KCNJ10,
PCM1, ACBD6, TCF3, VPS33B, EIF4G1, RRAGD, PACS2, AFG2A, IRS4, IFT27, ROGDI, DHDDS, CCNF, SACK1A, FIGLA, CRYBB1, GRIK2, DDX6, SLC31A1, ODAD4, LYL1, KRT74, MLLT1, TUBGCP2, DEK,
SNX10, GNAI1, TBP, MFAP5, RUFY3, VPS13D, LAMA4, SLC16A12, FES, ADSL, PRKCA, ZFYVE19, LETMD1, RALGPS2, KRT71, NUP54, LIMD1, SCYL1, KLC2, CNR1, PIM3, SLC39A8, PRDX3, PCLO, BCKDK,
KPNA3, BBIP1, PDGFRB, NOBOX, RAB10, ZBTB7C, SLC5A6, BRMS1, TIAM1, TXN2, PRICKLE3, CIZ1, GET3, XRCC5, EEF1A2, MAPKBP1, MFSD2A, GALNT11, NALCN, HACE1, AQP5, YES1, LONP1, ATL3, GRM7,
ROR1, QDPR, DPH2, CCNL1, FITM2, GATAD1, SH2B3, TDP1, MSH5, RFX6, CACNA1E, SCAF4, GRIA2, MAST3, TOR1A, PIEZO1, AP4S1, DPP10, STT3B, CRYGD, COG1, PRKCI, TUBGCP4, TLR7, PMPCB,
GSR

Genes annotated directly: confidence 5, MedlinePlus (1188):
ASL, CSNK1E, F13B, GALE, IFNG, USB1, DLAT, ZNF469, SLC26A2, BSX, SPEF2, LRPAP1, BMP7, SLC25A20, LIG4, CFAP54, RNPC3, RAD51D, NDUFS4, NDUFA2, NDUFA1, ARSL, SEMA3E, ADGRE2, ATP6V0A2,
MCCC1, DHX37, ABCG5, SLC52A2, PPA2, MATN3, CEP41, MT-TL1, IFT43, PLCE1, ACVR1, GLUD1, IL13, KCNK5, PHOX2B, SIX2, CHRNG, NDUFA13, BMAL1, MEN1, SFTPA1, SBDS, SRY, RAD50, CNTN4,
CASP8, GTF2H5, ALX1, NSDHL, SOX3, DCT, SALL1, A2ML1, ALDH3A2, OTC, UVSSA, DPYS, TLR3, CIDEC, TNFRSF13C, RB1, HLA-DQA1, LCT, PSMB8, ATG16L1, SEMA3C, NRG1, TBX6, CFHR4, FLG,
KMT2C, RHOB, MOCOS, FLNB, AAMP, ERAP1, LMOD1, KAT6B, PRIMPOL, SOX11, MT-RNR1, COX20, PCDHA13, MT-TT, CUBN, FTCD, SLC39A5, AASS, SUCLA2, MAD1L1, CLIP2, CC2D2A, WRN, ARR3, FCRL4,
GPSM2, LSP1, SDHAF1, OPN1LW, GABRA4, CHRM2, CBS, APRT, PDP1, GPR143, POT1, TBL2, BAP1, CARF, SLC6A19, DPY19L2, TIMMDC1, SERPINA6, ABCD1, MCM6, CDK4, TCF7L1, TRAPPC2, FZD6, IL10,
BMPR1B, RAI1, MMAA, MSX1, SESN1, ACP6, NLRP1, ZNF687, KRT12, GATM, EOGT, TCN2, COL8A1, CPS1, FOXA2, MECP2, HES7, RUNX2, FIP1L1, TYRP1, TGM5, AMT, PDHX, MT-TH, MTRR,
KLRK1, GABRG1, PDE6H, CEP57, MMUT, ICOS, GNAQ, POU6F2, FRMD7, SOX9, ATP2A1, NDUFB3, FGF23, CFAP57, GABRR3, ZNF341, SOX17, MED12, RLBP1, ATP7B, PKHD1, WNT4, CERS3, AVPR1A, NLGN3,
HIVEP2, ADAMTS10, GLRB, SPP1, TBR1, FLT4, FGB, ZIC4, HLA-DRA, COX8A, MYLK3, LACC1, SNCB, ELF3, THPO, P2RY11, CD40, IRAG1, C2CD3, EHMT1, NUMA1, ZDHHC8, FTHL17, CTC1, MIF,
SLC34A3, PQBP1, IDH1, HLA-DQB2, MC2R, KCNA1, SLC45A2, ABCA12, ANGPT1, ABCC2, HLA-DQA2, MT-TW, TNF, SI, ADGRG1, FZD4, OPRD1, PIK3CD, JPH1, MEOX1, SMS, NDUFS8, ABCA13, MT-TI, GFM2,
MCEE, SATB2, NOD2, NXN, DMRT1, MTR, CACNA1S, UQCRQ, TRIM50, ZMPSTE24, CABP4, KRT3, ELANE, LIPC, ARMC5, CFTR, ATP6V1E1, PIK3R1, NBEAL2, COL9A2, TBXT, TPK1, MICAL1, GPC3, NDUFAF4,
TRIP13, ZFP36L1, FILIP1L, CYP2B6, TBC1D32, OPN1MW, MAP2, DBH, ZNF644, HOXA13, COA8, DHODH, DSPP, UCP2, HAX1, IL6R, MTFMT, NDUFS6, NOTCH2, CD19, HS3ST6, COX14, HPSE2, PTPN11, PPM1K,
AFF2, F7, ASPN, CACNA2D4, HAMP, ALAD, KCNAB2, KCNQ1OT1, NRXN1, RPL31, SIL1, OPRM1, F10, CASP14, OAT, GFI1, JRK, BLM, SLC24A5, PWWP3A, PCCB, SDHB, MBOAT7, SLITRK1, RPL36,
GAMT, MMP2, SH3BP2, GNA11, SALL2, IL27, CALU, CCL2, SFRP4, DOCK6, HLA-DMB, UQCRB, CFDP1, RNF113A, CLCN5, SLC22A4, BRD4, FOXRED1, FRAS1, CAT, PNOC, CYP27B1, PLIN1, SLC19A3, COA3,
RNF43, LYST, FASLG, ERBB3, DHCR7, LYRM7, TMEM126B, ARL13B, COQ8B, FH, WWP1, SMARCE1, ANKH, SOS1, MSR1, IGF2, IFT80, JAGN1, OPN4, KIF21A, IL12B, TNFRSF1B, PLXNB1, DLL3, EYA1,
PXDN, SLC40A1, PIGO, ANGPTL3, METTL27, SFTPC, LZTR1, BTNL2, DNMT3A, BMPR2, GTF2IRD2, CTNNB1, CPLANE1, DOCK9, MUC2, ERAP2, CARD9, MAP3K1, DDR2, ANTXR2, PYCR1, CLDN3, COL10A1, RIT1, KANSL1,
CYP4F22, CLDN19, ALOXE3, POU1F1, ETHE1, CPT2, FBN2, SCLT1, MX2, TMX3, EMG1, SHOX, ATOH7, AMER1, COL8A2, PIGL, IRGM, ULBP3, HJV, STAC3, TAS2R16, TSBP1, SELE, BEST2, NDUFA10,
GNE, CCN6, GSTM1, ANKRD11, SERAC1, ORC1, UBE3B, PIGV, PRKAB2, ASXL3, VSX1, COL9A3, DCLRE1C, GTF2I, CTSA, POFUT1, FUCA1, IKZF4, HEPACAM, SETBP1, NDUFAF2, OCA2, DENND1A, FGFR4, ADH1B,
FOXC2, ESCO2, CDC6, HLA-B, HADH, POLR1D, NDUFAF6, NFKBIA, FNDC3B, HLA-DQB1, CEP120, FAM111A, HFE, NIPAL4, ACVRL1, CCDC8, CCBE1, F12, PCNT, GPHN, DRD4, PLCG2, CRP, HPD, SRSF2,
HOGA1, CDKN1C, EP300, SLC25A15, MS4A1, PHGDH, PACRG, AGBL1, IL1B, SLC34A2, TAB2, FOXH1, CSF3R, CLDN4, ROBO1, TLR1, LIPT1, ASH1L, FERMT1, PHEX, SHANK3, NAGS, ABCA3, GALNT3, MIR184,
PDSS1, ALOX12B, LFNG, FAH, CPT1A, SLC24A3, COMP, STK11, STX1A, GTF2IRD1, SCNN1B, UBE2L3, MT-CO2, TRAF1, ADH1C, CDC42, FECH, FAAP100, RFC2, RIPK1, MUTYH, RBPJ, IL2RB, HLA-G, ACAN,
ATP2C1, TMEM107, AHCY, DRD2, TUBB2B, SLC2A9, ZSWIM6, TBX18, KATNIP, ORC4, PDE11A, CD81, CASK, MT-TV, DICER1, MAP2K5, ADAMTSL4, MANBA, PDSS2, STX3, NPHS1, CEP104, UGT1A1, hsa-miR-590-5p, CSPP1,
IVD, NDUFB10, MTTP, BOLA3, NAT2, LRP2, RMRP, GLDC, ARG1, BMPR1A, CLPP, KLF6, MCCC2, D2HGDH, DYNC2H1, ACSF3, MT-TS1, AMPD1, MEIS1, ADRB2, LRBA, PTGIS, SLC2A10, SLC6A5, DNASE1,
HTR1B, FAT4, DRP2, MAT1A, PDHB, MYO5A, GDF1, RPS15, PEG3, ACTG2, CTNNA1, KLF14, GPC4, MMP14, IRF4, RANBP2, H19, TPMT, TTPA, AGTR1, CRLF1, UBE3A, CTNND2, FMO5, OTULIN,
GDF5, RPL10, STAT5B, GLA, GRHL3, TOP3B, TSHZ1, FKBP5, CHD1L, FLCN, HLA-C, SHROOM3, PET100, PGAP2, hsa-miR-146a-5p, CFAP221, KIF11, MTNR1B, NTN1, STING1, RASA2, GTF2E2, ALDH2, MSTN, UROD,
ARID2, TNNI2, SGO1, SLMAP, EZH2, MYOF, ACADM, TGM1, ABCB7, CLCN1, ASTN2, FNBP4, IRF6, SLC29A3, TXNL4A, SLC26A1, DVL3, KEAP1, SLITRK6, TYK2, ABCC6, ABAT, PCCA, VKORC1, PTCHD1,
HADHA, NEDD4L, NFKB1, TRAF3IP2, FSCN2, SLC46A1, TNFRSF11B, DMP1, CRY2, LHX3, IL4, P4HA2, RERE, EDARADD, MYO18B, GLI3, SF3B4, CREBBP, RSPO4, NGLY1, SLC6A8, TNNT3, HLA-DRB5, SMARCC2, CYP11B2,
CYP2C9, GDF2, ACAD9, CDH1, SCGB3A2, LMX1B, NRGN, MMADHC, PTPN3, SAR1B, COX6B1, HLCS, SERPING1, NLGN1, MT-TP, BIN1, MKRN3, DNAJC21, TNFRSF10A, IL17A, NSUN5, PRODH, ATP2B1, MIR137, RAET1L,
MTHFR, THADA, XDH, SDHC, TOLLIP, RSPO2, MMAB, CD40LG, NAT10, TCOF1, CRIPTO, DYNC2I2, EHBP1, SLC4A11, IL21, TMEM237, COA5, MYH3, TCTN3, ABCG8, RDH5, CLOCK, LBR, PEPD, DGCR2,
FKBP6, SLC16A2, KRT4, IGF1R, HLA-A, SEMA3D, GPHRB, DCXR, IL1RN, CD247, LIAS, NOTCH3, EGF, PET117, LRMDA, TRPS1, KDM6A, ACAT1, KCNJ8, OPN1SW, CBLN2, SLC7A7, HOXB13, CTNND1, FGD1,
PPP2R5D, ORAI1, NNT, XK, MTM1, SCO1, FAS, DCN, CCDC141, CHST3, RAB5B, LIPA, PNP, TMEM127, IDH2, DISP1, B9D1, NDUFAF1, KNG1, POGZ, RGS9BP, CCNE1, ITPKC, CUL7, TIMP3,
SHANK2, HMBS, PPP2R1B, GNMT, NDUFA12, SIX5, GHRHR, IGBP1, MRE11, KDM5A, NRG3, ZEB1, KRT13, POLR3C, TBC1D20, PDCD10, CRH, STAT1, NDUFS1, MAST1, TFAP2B, CALR, TBXAS1, SPEG, STX17,
CASP10, PTPN2, SGPL1, HGD, ITGA2B, MPLKIP, WAS, B9D2, TSPAN12, SMARCA4, EIF2AK4, PRDM5, ATP1B1, DSCAM, TOX3, SYN2, TLR2, DHH, PACS1, EIF4E, MTAP, GMPPA, SLC11A1, ELMOD2, NDC80,
FAM13A, AGXT, PKD1, DDX11, KIAA0586, SMARCAL1, TCTN2, LHX1, CFAP410, ALX3, TUBB3, CYP2R1, ENG, ALAS2, LTBP4, UQCRC2, IL1A, MUC5B, DVL1, RANGRF, NRP1, KRT81, PROP1, CARD11, ABHD11,
MYD88, ALDH1A2, KRIT1, EVC2, FREM2, NFIX, TYROBP, CLCF1, AANAT, DYRK1A, CNBP, KLLN, LIPN, LEMD3, ABCB1, FEV, OAS1, TAP1, MID1, TAAR1, C12orf57, DROSHA, RPS14, ADH4, TMEM138,
NIPBL, SRCAP, RBM8A, DYNC2I1, PTRH2, IL1R2, FZD2, COQ6, CD82, LAT2, FZD9, SLC6A4, CCM2, GNAT2, GABRR1, IL16, TARS1, KL, DLEC1, GLRA1, ATF6, CTNS, TAP2, AAAS, ITGB3,
MT-TK, TMEM231, EVC, COL4A1, COX5A, hsa-miR-145-5p, PDE6D, ETV4, NCSTN, UQCC2, GFM1, CILP, EFL1, AMN, MLC1, ELN, LDLR, LHCGR, MRAP, DDB2, RYR1, COLEC10, PORCN, SFTPA2, HADHB,
LAMC1, RAB18, HNRNPA2B1, PKD2, HESX1, COMT, STN1, SLC1A3, ARHGEF10, ALDH5A1, AADAC, NPHS2, PHOX2A, CP, IKZF1, MASP1, KCNQ5, COLEC11, CFHR2, PTGER4, FOXG1, EFTUD2, UROS, NQO1, G6PC3,
GHR, ERBB2, KDM5B, NBN, CA12, TMEM270, RNASEL, MOCS1, ADA2, ARID1B, SKOR1, DLD, NDP, IFT122, NOS2, IL10RA, U7, NOS1AP, KCNK3, KCTD1, PRDX5, IL10RB, FBXL4, TPCN2, MAP3K7,
PLEKHM2, FXN, CYC1, L2HGDH, MYBPC1, NDUFB9, ARHGAP32, HSD17B4, HAL, GP6, RAC3, GABRG3, GIPC3, ARHGAP31, VPS37D, AIRE, TGFB1, MCM4, BCS1L, EFEMP2, PPOX, AGT, WNT5A, PDCD1, NRAP,
F13A1, DNASE1L3, IGF2BP2, NDUFA11, COX7B, GPR101, FASTKD2, GCKR, MEF2D, NDUFV2, AURKC, TRIB1, HLA-DRB1, BUD23, LTA, CRIM1, MC1R, RPS6KA3, ADRA2A, POP1, SMAD4, NOTCH4, MYH7B, FGG, LIFR,
GRHPR, FMO3, SLC12A3, COQ9, CASQ2, HARS2, NDUFS3, NDUFA9, SMAD9, LAMB2, ORC6, KCNK9, DGCR8, SLC22A5, MT-TS2, PRKAR1A, RRAS, TNFRSF13B, SOX4, NCOA3, TTC19, SPECC1L, RAC1, TBX1, hsa-miR-96-5p,
SPRED1, TBX22, MLXIPL, MMP9, CERKL, KATNAL2, LCAT, STIM1, DPF2, DCTN2, GH1, HIBCH, ANKRD55, SCNN1G, SLC52A3, PNPLA1, CHD8, PABPN1, RIPPLY2, CBX2, SDHD, DLL4, NOTCH1, XPC, HTR2A,
CDKN1A, UPF3B, ECM1, DUX4, CYP4V2, BTK, CARD14, HSPA1B, ABCG2, SP110, SMC3, BTD, GGCX, NUBPL, PHF8, MESP2, AUH, RS1, CHM, RTN4R, KRT10, GRIP1, ARHGAP6, SYNGAP1, SOST,
BDNF, MAN2B1, PDE6C, TFR2, XRCC3, ARNT2, PGM3, NDUFAF3, TNFAIP3, CHN1, MAOA, RPGRIP1L, KANK4, PTPRD, RADIL, BANK1, HERC2, ARID1A, LARS2, EDA, DDC, FSHR, IGSF9B, NPAS2, WDR35,
MICA, PSENEN, FADD, EDAR, PCSK9, NOS3, NEU1, DPYD, BTBD9, SERPINC1, DRD3, COA6, ALDOB, PC, ADNP, KRT86, AHI1, SLC16A1, EIF4H, RAD21, CCDC78, RGS9, TFAP2A, AGA, HLA-DPB1,
TRIP11, DOT1L, MPL, MYT1L, TYR, NR0B1, OBSL1, ROBO2, ATRX, TAPBP, MT-TF, ROR2, DNAH10, MLPH, AHDC1, IL23R, TECRL, RNASET2, TERC, PER2, ASS1, BARD1, TMEM98, VPS45, VWF,
CPT1B, CYP2A6, FLNA, ADAMTS13, RAB27A, F11, FAT1, MPPED2, NOG, RPS27A, EARS2, SOS2, TCTN1, ACADS, ADAMTSL2, KRR1, PAX2, CYP4F2, SUCLG1, IL1R1, TXNRD2, FOXP2, SEPTIN9, GNB1, TRPM6,
ARFGEF2, MSMB, OPCML, TMLHE, MOCS2, CXCR4, DPP9, ALDH4A1, SRP54, MIR17HG, ALPL, CDK10, TM6SF2

Genes annotated directly: confidence 5, MedlinePlus | confidence 4, UniProtKB-KW (1350):
AARS1, ABCA1, ABCA2, ABCA4, ABCB11, ABCB4, ABCB6, ABCC8, ABCC9, ABHD12, ABHD5, ABL1, ACADVL, ACOX1, ACP4, ACTA1, ACTC1, ACTN2, ACVR2B, ADA, ADAM9, ADAMTS2, ADAR, ADCY1, ADGRV1,
AEBP1, AFG3L2, AGL, AGPAT2, AGPS, AIFM1, AIMP1, AIPL1, AKAP13, AKAP9, AKR1D1, AKT1, AKT2, ALDH18A1, ALDH1A3, ALDH7A1, ALG12, ALG13, ALG3, ALK, ALMS1, ALS2, ALX4, AMACR, AMBN,
AMELX, AMPD2, AMTN, ANG, ANK1, ANK2, ANKS6, ANO5, ANOS1, AOPEP, AP3B1, APC, APOB, APPL1, APTX, AQP2, AR, ARAF, ARL6, ARMS2, ARSA, ARSB, ARX, ASAH1, ASIP,
ASPA, ASPM, ASXL1, ATL1, ATM, ATN1, ATP11A, ATP13A2, ATP1A1, ATP1A2, ATP1A3, ATP2A2, ATP6AP1, ATP6AP2, ATP6V1A, ATP7A, ATP8B1, ATXN1, ATXN2, ATXN3, AVP, AVPR2, AXL, B3GALNT2, B3GALT6,
B3GLCT, B4GALT7, B4GAT1, BAG3, BAG5, BAZ1B, BBS1, BBS10, BBS12, BBS2, BBS4, BBS5, BBS7, BBS9, BCKDHA, BCKDHB, BCL7B, BCL9, BCOR, BCR, BDP1, BEST1, BGN, BICD2, BLK,
BLOC1S3, BLOC1S6, BMP1, BMP4, BRAF, BRAT1, BRCA1, BRCA2, BRIP1, BSCL2, BSND, BUB1B, C19orf12, C1R, C1S, C2, C4A, C4B, C9orf72, CA2, CA4, CABP2, CACNA1A, CACNA1C, CACNA1F,
CACNA1H, CACNA2D1, CACNB2, CACNB4, CALM1, CALM2, CALM3, CALR3, CAPN3, CARS1, CASR, CAST, CAV1, CAV3, CAVIN1, CBFB, CCDC39, CCDC40, CCDC50, CCND1, CCNO, CCR5, CD46, CDAN1, CDC73,
CDH23, CDHR1, CDIN1, CDK5RAP2, CDK6, CDKAL1, CDKL5, CDKN1B, CDKN2A, CDT1, CEACAM16, CEL, CEP152, CEP164, CEP290, CEP83, CETP, CFAP298, CFAP300, CFAP53, CFAP74, CFB, CFC1, CFH, CFHR1,
CFHR3, CFHR5, CFI, CFL2, CHAT, CHCHD10, CHD2, CHD7, CHEK2, CHKB, CHMP1A, CHMP2B, CHRNA1, CHRNA2, CHRNA4, CHRNB1, CHRNB2, CHRND, CHRNE, CHST14, CIB2, CIITA, CISD2, CITED2, CLCN2,
CLCN7, CLCNKA, CLCNKB, CLDN14, CLEC16A, CLIC5, CLN3, CLN5, CLN6, CLN8, CLP1, CLPB, CLRN1, CNGA1, CNGA3, CNGB1, CNGB3, CNNM4, CNTNAP1, CNTNAP2, COA7, COCH, COG4, COG5, COL11A1,
COL11A2, COL12A1, COL17A1, COL1A1, COL1A2, COL2A1, COL3A1, COL4A3, COL4A4, COL4A5, COL4A6, COL5A1, COL5A2, COL6A1, COL6A2, COL6A3, COL7A1, COL9A1, COLQ, COQ2, COQ4, COQ7, COQ8A, COX10, COX15,
COX6A1, COXFA4, CPAP, CPLX1, CPOX, CR2, CRB1, CREB3L1, CRELD1, CRK, CRPPA, CRTAP, CRX, CRYAA, CRYAB, CRYBA4, CRYBB2, CRYM, CSF1R, CSRP3, CSTB, CTLA4, CTNNA3, CX3CR1, CYBA,
CYBB, CYLD, CYP19A1, CYP1B1, CYP27A1, CYP7B1, DAG1, DAW1, DBT, DCAF17, DCC, DCDC2, DCTN1, DCX, DEPDC5, DES, DGUOK, DHTKD1, DHX38, DIAPH1, DKC1, DLX3, DMD, DMPK, DNA2,
DNAAF1, DNAAF2, DNAAF3, DNAAF4, DNAAF5, DNAAF6, DNAH1, DNAH11, DNAH5, DNAH7, DNAH9, DNAI1, DNAI2, DNAJB13, DNAJB2, DNAJB6, DNAJC19, DNAJC30, DNAJC5, DNAL1, DNM1, DNM2, DNMT1, DOK7, DOLK,
DRAM2, DRC1, DRC2, DRC4, DSC2, DSE, DSG2, DSG4, DSP, DSTYK, DTNA, DTNBP1, DUOX2, DUOXA2, DUSP6, DYNC1H1, EBP, ECE1, ECHS1, EDN3, EDNRA, EDNRB, EFHC1, EFNB1, EGFR,
EGLN1, EGR2, EIF2B1, EIF2B2, EIF2B3, EIF2B4, EIF2B5, ELAC2, ELMOD3, ELOVL4, ELP1, EMD, ENAM, ENPP1, EPAS1, EPB42, EPCAM, EPG5, EPHB2, EPM2A, EPOR, EPS8, ERBB4, ERCC1, ERCC2,
ERCC3, ERCC4, ERCC5, ERCC6, ERCC8, ERG, ESPN, ESRRB, ETFA, ETFB, ETFDH, ETS1, ETV1, EWSR1, EXOSC3, EXT1, EXT2, EYA4, EYS, F2, F5, F9, FA2H, FAM161A, FAM20A,
FANCA, FANCB, FANCC, FANCD2, FANCE, FANCF, FANCG, FANCI, FANCL, FANCM, FARS2, FBLN5, FBN1, FBXO38, FCGR2B, FEZF1, FGD4, FGF10, FGF14, FGF17, FGF8, FGFR1, FGFR2, FGFR3, FHL1,
FIG4, FKBP10, FKBP14, FKRP, FKTN, FLI1, FLII, FLNC, FLRT3, FLT3, FMR1, FOLR1, FOXC1, FOXE3, FOXJ1, FOXL2, FOXN1, FOXO1, FOXP3, FREM1, FRK, FSHB, FTL, FTO, FUS,
FZD5, G6PC1, G6PD, GAA, GABRA1, GABRA2, GABRA5, GABRB1, GABRB3, GABRD, GABRG2, GAD1, GAL, GALC, GALK1, GALT, GARS1, GAS2L2, GATA1, GATA4, GBA1, GBE1, GCDH, GCH1, GCK,
GDAP1, GDF3, GDF6, GDNF, GFAP, GFPT1, GJA1, GJA5, GJA8, GJB1, GJB2, GJB3, GJB4, GJB6, GJC2, GLB1, GLI2, GLIS2, GM2A, GMPPB, GNAS, GNB4, GNPAT, GNPTAB, GNPTG,
GNS, GP1BA, GP1BB, GP9, GPD1L, GPR179, GPR68, GREB1L, GRHL2, GRIN2A, GRIN2B, GRM6, GRN, GRXCR1, GRXCR2, GSDME, GSS, GTPBP3, GUCA1A, GUCA1B, GUCY2D, GUSB, HARS1, HBA1, HBA2,
HCCS, HCN1, HCN4, HDAC4, HDAC8, HEXA, HEXB, HGF, HGSNAT, HINT1, HK1, HMCN1, HMGA2, HMGB3, HMX1, HNF1A, HNF1B, HNF4A, HNRNPA1, HNRNPDL, HOMER2, HPRT1, HPS1, HPS3, HPS4,
HPS5, HPS6, HRAS, HS6ST1, HSD17B3, HSD3B7, HSPB1, HSPB3, HSPB8, HTRA1, HYDIN, IARS2, IDH3B, IDS, IDUA, IFIH1, IFITM5, IFT140, IFT172, IFT74, IGHMBP2, IGSF1, IKBKG, IL17RD, IL2,
IL2RA, IL2RG, IL31RA, IL7R, ILDR1, IMPDH1, IMPG2, INF2, INPP5E, INSR, INVS, IQCB1, IRF1, IRF5, IRS1, ITGA6, ITGAM, ITGB4, ITGB6, ITPA, ITPR1, ITPR3, IYD, JAG1, JAK2,
JPH2, JUP, KARS1, KBTBD13, KCNA5, KCNB1, KCND3, KCNE1, KCNE2, KCNE3, KCNE5, KCNH2, KCNJ1, KCNJ11, KCNJ13, KCNJ2, KCNJ5, KCNQ1, KCNQ2, KCNQ3, KCNQ4, KCNT1, KCNV2, KIF1A, KIF1B,
KIF23, KIF5A, KIF7, KISS1, KISS1R, KIT, KITLG, KLF1, KLF11, KLHL40, KLHL41, KLHL7, KLK4, KMT2A, KMT2B, KMT2D, KNL1, KRAS, KRT16, KRT17, KRT6A, KRT6B, KRT6C, KRT83, L1CAM,
LAMA2, LAMA3, LAMB3, LAMC2, LAMP2, LARGE1, LCA5, LDB3, LDLRAP1, LEFTY2, LEP, LETM1, LGI1, LHFPL5, LHX4, LIMK1, LIPE, LIPH, LITAF, LMNA, LMNB1, LMO1, LMOD2, LMOD3, LORICRIN,
LOX, LOXHD1, LPAR6, LPL, LRAT, LRIT3, LRP5, LRPPRC, LRRC56, LRRK2, LRSAM1, LRTOMT, LSM11, LTK, MAB21L2, MAD2L2, MAF, MAFB, MAGT1, MAP2K1, MAP2K2, MAP3K8, MARS1, MARVELD2, MATR3,
MBTPS2, MCF2L, MCIDAS, MCM3AP, MCOLN1, MCPH1, MDM2, MED25, MEFV, MEGF8, MERTK, MET, MFN2, MFRP, MFSD8, MIB1, MITF, MKKS, MKS1, MLH1, MME, MMP20, MMP21, MORC2, MPV17,
MSH2, MSH6, MSRB3, MSX2, MT-ATP6, MT-CO1, MT-CO3, MT-CYB, MT-ND1, MT-ND2, MT-ND3, MT-ND4, MT-ND4L, MT-ND5, MT-ND6, MTMR2, MTOR, MUSK, MVK, MXI1, MYBPC3, MYCN, MYH11, MYH14, MYH6,
MYH7, MYH9, MYL2, MYL3, MYL4, MYLK, MYO15A, MYO3A, MYO5B, MYO6, MYO7A, MYOT, MYOZ2, MYZAP, NAA10, NAGA, NAGLU, NARS2, NCF1, NCF2, NCF4, NDRG1, NDUFAF5, NDUFB11, NDUFS2,
NDUFS7, NDUFV1, NEB, NEFH, NEFL, NEK10, NEK8, NEUROD1, NEXN, NF1, NF2, NFKB2, NFU1, NGF, NHLRC1, NHP2, NHS, NKX2-5, NLRP3, NME5, NME8, NMNAT1, NODAL, NOP10, NOP56,
NPC1, NPC2, NPHP1, NPHP3, NPHP4, NPM1, NPRL2, NPRL3, NR1H4, NR2E3, NR5A1, NRAS, NRL, NRTN, NSD1, NSD2, NSMF, NUP155, OCRL, ODAPH, OFD1, OLIG2, OPA1, OPA3, OPTN,
OSBPL2, OSMR, OSTM1, OTOA, OTOF, OTOG, OTOGL, OTX2, P2RX2, P3H1, PAFAH1B1, PAH, PALB2, PANK2, PARK7, PARN, PAX3, PAX4, PAX6, PAX8, PBRM1, PCARE, PCDH15, PDE6A, PDE6B,
PDE6G, PDGFB, PDGFRA, PDHA1, PDK3, PDX1, PDYN, PEX1, PEX10, PEX11B, PEX12, PEX13, PEX14, PEX16, PEX19, PEX2, PEX26, PEX3, PEX5, PEX6, PEX7, PFKM, PFN1, PGK1, PHACTR1,
PHF21A, PHYH, PIGA, PIGT, PIGU, PIK3CA, PIK3R5, PINK1, PITPNM3, PITX2, PITX3, PJVK, PKLR, PKP2, PLA2G6, PLAG1, PLCB1, PLEC, PLEKHG5, PLEKHM1, PLG, PLN, PLOD1, PLP1, PML,
PMM2, PMP22, PMS2, PNKD, PNKP, PNPLA3, PNPLA6, PNPO, PNPT1, POC1B, POGLUT1, POLG, POLG2, POLH, POLR1C, POLR3A, POLR3B, POMGNT1, POMGNT2, POMK, POMT1, POMT2, POPDC1, POPDC3, POR,
POU3F4, POU4F3, PPARG, PPIB, PPT1, PRCD, PRDM16, PRICKLE1, PRKAG2, PRKCD, PRKG1, PRKN, PRKRA, PROC, PROK2, PROKR2, PROM1, PROS1, PRPF3, PRPF31, PRPF8, PRPH, PRPH2, PRPS1, PRRT2,
PRSS56, PRX, PSAP, PSEN1, PSEN2, PTCH1, PTEN, PTPN22, PTPRQ, PYGL, PYGM, QARS1, RAB23, RAB28, RAB3GAP1, RAB3GAP2, RAB7A, RACGAP1, RAD51, RAD51C, RAF1, RAG1, RAG2, RAPSN, RARA,
RARB, RARS2, RASGRP1, RASSF1, RAX, RAX2, RBM20, RBP3, RBP4, RD3, RDH12, RDX, RECQL4, REEP1, RELN, RELT, REST, RET, RETREG1, RFWD3, RFX5, RFXANK, RFXAP, RGR, RHO,
RIMS1, RIPOR2, RNASEH1, RNASEH2A, RNASEH2B, RNASEH2C, RNF213, RNF216, ROM1, ROS1, RP1, RP2, RP9, RPE65, RPGR, RPGRIP1, RPL11, RPL15, RPL26, RPL27, RPL35A, RPL3L, RPL5, RPS10, RPS17,
RPS19, RPS24, RPS26, RPS27, RPS28, RPS29, RPS7, RRM2B, RSPH1, RSPH3, RSPH4A, RSPH9, RTEL1, RUNX1, RUNX1T1, RXYLT1, RYR2, SACK1H, SACS, SAG, SALL4, SAMHD1, SBF1, SBF2, SCARB2,
SCN1A, SCN1B, SCN2A, SCN2B, SCN3B, SCN4A, SCN4B, SCN5A, SCN8A, SCN9A, SCO2, SDCCAG8, SDHA, SEC23B, SELENON, SEMA3A, SEMA4A, SEMA7A, SEPSECS, SERPINB6, SERPINF1, SERPINH1, SERPINI1, SETX, SGCA,
SGCB, SGCD, SGCG, SGSH, SH3TC2, SHH, SIGMAR1, SIX1, SIX3, SIX6, SKI, SLC12A1, SLC12A5, SLC12A6, SLC17A8, SLC19A2, SLC24A1, SLC24A4, SLC25A1, SLC25A13, SLC25A19, SLC25A22, SLC25A4, SLC25A46, SLC26A4,
SLC26A5, SLC2A1, SLC2A4, SLC30A10, SLC35A2, SLC37A4, SLC39A13, SLC39A14, SLC3A1, SLC4A1, SLC5A5, SLC6A3, SLC7A9, SLC9A6, SLURP1, SLX4, SMAD2, SMAD3, SMARCA2, SMARCAD1, SMARCB1, SMC1A, SMCHD1, SMN1, SMN2,
SMOC1, SMPD1, SMPX, SNAI2, SNRNP200, SNTA1, SOX10, SOX2, SP6, SP7, SPAG1, SPARC, SPART, SPATA7, SPG11, SPG7, SPINK5, SPR, SPRY4, SPTA1, SPTAN1, SPTB, SPTLC1, SQSTM1, SRD5A2,
SRD5A3, STAG2, STAT3, STAT4, STIL, STK36, STRA6, STRC, STX1B, STXBP1, SUFU, SUGCT, SUMF1, SUMO4, SUOX, SURF1, SYN1, SYNE1, SYNE2, SYNE4, TACO1, TAF1, TAFAZZIN, TARDBP, TAT,
TBC1D24, TBK1, TBX20, TBX5, TCAP, TCF4, TCF7L2, TCIRG1, TECPR2, TECTA, TEK, TENM3, TENT5A, TERT, TET2, TG, TGFB2, TGFB3, TGFBR1, TGFBR2, TGIF1, TH, THAP1, THBD, THBS2,
THRA, TIMM8A, TINF2, TJP2, TK2, TLR5, TMC1, TMCO1, TMEM132E, TMEM216, TMEM38B, TMEM43, TMEM67, TMIE, TMPRSS3, TNC, TNFRSF11A, TNFRSF1A, TNFSF11, TNFSF4, TNNC1, TNNI3, TNNI3K, TNNT1, TNNT2,
TNPO3, TNXB, TOPORS, TP53, TP63, TP73, TPI1, TPM1, TPM2, TPM3, TPO, TPRN, TRAPPC11, TREM2, TREX1, TRHR, TRIM2, TRIM32, TRIOBP, TRMU, TRNT1, TRPM1, TRPM4, TRPM7, TRPV4,
TSC1, TSC2, TSEN2, TSEN34, TSEN54, TSFM, TSHB, TSHR, TSPEAR, TSR2, TTC12, TTC21B, TTC8, TTLL5, TTN, TUBA1A, TUBA4A, TUBB4B, TULP1, TWIST1, TWNK, TYMP, UBA1, UBE2T, UBQLN2,
UCHL1, UNC119, USH1C, USH1G, USH2A, USP45, VAPB, VAX1, VCL, VCP, VHL, VPS13A, VPS13B, VPS35, VRK1, VSX2, WARS1, WASHC5, WDR11, WDR19, WDR45, WDR62, WDR72, WFS1, WHRN,
WNK1, WNT1, WNT10A, WNT3, WRAP53, WT1, WWOX, XPA, XRCC1, XRCC2, YAP1, YARS1, ZAP70, ZBTB16, ZEB2, ZFHX3, ZFPM2, ZFYVE26, ZIC1, ZIC2, ZIC3, ZMYND10, ZNF408, ZNF423, ZNF513

Genes annotated directly: confidence 4, AmyCo | confidence 5, MedlinePlus (5):
- IL6 (interleukin 6)
- HSPG2 (heparan sulfate proteoglycan 2)
- YWHAE (tyrosine 3-monooxygenase/tryptophan 5-monooxygenase activation protein epsilon)
- SERPINA1 (serpin family A member 1)
- APOC3 (apolipoprotein C3)

Genes annotated directly: confidence 4, AmyCo (30):
A2M ALB APCS APOA2 AZGP1 CALCA CALCB CHGB CLU CTSB DCD EEF1A1 FN1 GPC1 HBZ IAPP LACRT LAMA1 LECT2 LTF MFGE8 ODAM PRL SDC1 SDC2
SDC3 SEMG1 SERPINA3 YWHAQ YWHAZ

Genes annotated directly: confidence 4, AmyCo; UniProtKB-KW (8):
- APOA4 (apolipoprotein A4)
- APOC2 (apolipoprotein C2)
- B2M (beta-2-microglobulin)
- CDSN (corneodesmosin)
- LYZ (lysozyme)
- MAP1B (microtubule associated protein 1B)
- SNCAIP (synuclein alpha interacting protein)
- YWHAG (tyrosine 3-monooxygenase/tryptophan 5-monooxygenase activation protein gamma)

Further genes annotated to more specific terms (5):
AIP KDM1A PDE8B PRKACA USP8

Identifier: DOID:4
Synonyms: diseases
Child terms with annotated genes: disease by infectious agent (32); sensory system disease (1182); physical disorder (595); disease of cellular proliferation (553); syndrome (1175); disease of anatomical entity (3403); Pathological Conditions, Signs and Symptoms (1839); Stomatognathic Diseases (90); Wounds and Injuries (16); Diseases of the Aged (102); Nutritional and Metabolic Diseases (971); Chemically-Induced Disorders (32); Developmental Disease (2434)
